Organism: Homo sapiens
Source: Harmonizome dataset DisGeNET Gene-Disease Associations
Set type: disease
Association: gene-disease associations curated from genetic association studies
Measurement: genetic association by data aggregation from genome-wide association and other genetic association studies

Genes (7):
PRKCA JAG1 EDN1 PRRT2 PRKCB LGALS3 AGT

Set: Coarctation
Link: https://www.disgenet.org/browser/0/1/0/C0332886
